Set: MRM1
Species: Homo sapiens
Database: Harmonizome dataset Pathway Commons Protein-Protein Interactions
Description: mitochondrial rRNA methyltransferase 1 homolog (S. cerevisiae).  (NCBI Entrez Gene Database, 79922)
Link: http://www.ncbi.nlm.nih.gov/gene/79922
Set type: interacting protein
Association: protein-protein associations from low-throughput or high-throughput protein-protein interaction data
Measurement: association by data aggregation

Genes (799):
RPS23, AUH, MRPS18C, HNRNPA1, GTF2B, ABT1, CKAP4, SF3B4, RBM19, MRPS21, NOA1, U2AF2, DDX27, SRP14, HNRNPH3, CKAP5, LSM14A, AGK, PRDX5, SDHA, ME2, DBT, MRPL13, USP39, PLK1,
LDHB, LSM14B, ACADVL, SRPRA, HNRNPU, RPS13, USP7, KHSRP, MRPL48, RPL8, HSPA9, NGRN, PRDX4, RPL4, SLC25A10, PPP1R10, GTF3C1, COX4I1, ATP5F1D, CCT2, MSH2, SLC25A11, FAM120A, IK, EPB41L1,
HNRNPL, EIF2S1, HDLBP, G3BP2, DNAJA3, EEF1B2, RBBP4, IARS1, SYNE1, ADD3, CCDC59, SRSF6, MRPS34, FARS2, NOC4L, TEFM, IFI16, EEF1G, EIF3C, SRSF3, RBM10, LARP1, RXRB, MRPL47, RPL36,
RPL24, TFB1M, SSB, PPP1CA, POLR2I, CNP, IGF2BP2, UTP14A, ILF3, GEMIN5, SOX15, SYNCRIP, GADD45GIP1, BYSL, RPL21, HNRNPAB, GRWD1, METTL1, AASS, YBX3, RPSA, BUD23, ALDH1B1, FMR1, H1-2,
SF3B3, PNO1, MRPL49, EIF4G1, IMPDH2, SRRT, YTHDF3, DRG1, ABCB7, HNRNPH1, DDX3X, MALSU1, CLPX, EMG1, NDUFS3, HARS1, FLAD1, NXF1, SNU13, PRORP, SNRPE, LSM7, RBM39, RSL1D1, NAP1L1,
MOGS, SLC25A1, XAB2, KPNA2, NDUFS8, SARS2, DUS3L, ECH1, RPS8, CTNND1, NME2, RPS10, ATP5MG, SRPRB, NDUFA9, DDX6, CPSF2, MRPL11, CENPV, SRP9, SNRNP70, DDX50, PUSL1, TARS2, C1QBP,
XRCC5, BMI1, GNL2, C19orf53, CDC5L, ACOT9, PUF60, DIS3, MRPS11, MRPL21, EIF3K, DDX21, STRBP, ISCA1, PABPN1, POLDIP3, RPP38, POLR3C, HNRNPR, MRPL32, DARS1, RPS15A, GRPEL1, POLRMT, CRYBG1,
EHHADH, PTBP1, ZC3HAV1, ESF1, PCBP2, MRPS18A, DHX30, CELF1, FN1, RBFA, MCCC2, RTCB, MARCKS, UQCRC2, VDAC1, PGAM5, CIRBP, MRPL9, MRPS12, UFL1, DLD, SFPQ, MAP4, SRSF1, RPL23,
SNRPD2, TAF15, CDKN2AIP, XRCC6, MRRF, HNRNPH2, SRSF2, MRPL43, POLR1C, GNL3, RPL22, KCTD12, POLR2E, SUPV3L1, AIMP2, CPSF6, AIMP1, FUS, MRPS16, RPL27, UQCRFS1, CNBP, RPL17, BMS1, UQCRC1,
DAZAP1, MRPL12, BCAS2, OAT, RPP30, RPL35, TCP1, H1-5, MRPL15, EXOSC6, MRPL44, PHB2, LSM1, PRMT1, ATP5F1B, CCT8, GLUD1, EIF3D, ZC3H4, CCT3, POLD1, EIF3L, IMMT, DDX42, TSR1,
H4C6, SART1, PKP3, PCCB, RPS12, MRPS27, ASPH, SLC25A3, MRPS31, RBM12, RCC1L, NRF1, ZNF326, CTCF, MTG1, MRPL46, CCT5, RPS18, RBM17, DPY30, RPLP1, NUSAP1, EIF3E, RBM26, POLR3A,
NELFE, SHMT2, PLRG1, RPL26L1, SDAD1, LARS1, ERLIN2, GTF3C4, EWSR1, DHCR24, LSM2, DHX16, RPS28, SNRPD1, TMEM214, ASCC3, PUM3, EIF3H, UTP3, MRPS18B, CDK2AP1, LDHA, PARS2, GLDC, CCT7,
NOP9, RARS1, PTCD3, PARP1, DNAJC9, NONO, TARDBP, ATP5F1A, SNRPB2, RPS25, ISG20L2, GRSF1, RPUSD4, POLD3, ATP5PD, EIF3A, EEF1A1, AKAP8, RARS2, HACD3, DDX39B, CSTF3, TOP1, YARS2, MGME1,
CDC42, MED1, STRAP, RPL38, DBR1, POP1, TJP2, MRPS26, PYCR3, POLR2A, FXR1, DDX46, IQGAP1, MOV10, MRPS23, MORF4L2, RPL5, KPNB1, ATP5F1C, THBS1, HTATSF1, G3BP1, LYAR, DDRGK1, NSUN4,
HP1BP3, SAFB2, LSM6, H1-1, SNRPA1, CCT4, HNRNPA3, PNPT1, CSTF2, SREK1, IGF2BP3, SLC25A12, KARS1, MRPL2, HNRNPA2B1, SF3A1, UBAP2L, LONP1, PECR, PRPF4, PMPCB, NOC2L, MTREX, TOE1, EIF3B,
ASF1A, H1-0, TUFM, DNAH1, MICU1, EEF1D, MPG, HDHD5, HNRNPD, AGBL1, NIPSNAP1, DDX23, MRPS10, COLGALT1, ETFA, EPRS1, SGPL1, SLC25A5, SLC25A6, CPT1A, HK1, RBM3, PCBP1, MRPL24, TRMT61A,
POLR2C, TMEM109, GUF1, HSPD1, FCF1, PARN, TSLIG3B, SUPT5H, ILF2, HEXIM1, MRPL37, TRMT10C, IMP3, TFAM, TIAL1, TP53, EIF3G, RPL19, STAU1, ERH, HKDC1, NME4, VARS2, MRPS9, NDUFA13,
PGD, MRPL17, FASTKD2, GTF2E1, MRPS15, RFC2, NARS1, QARS, RTRAF, GTF2I, RPS29, MRPL28, SUB1, POLR1G, SLC25A13, GTF3C5, NOP56, GVINP1, ATIC, PRPF19, HNRNPDL, RPL31, METTL17, OXA1L, RPL7,
SMURF2, RPS3, MRPL10, HARS2, USP10, GRB7, PRPF31, TUBB, MRPS14, HNRNPM, PDK3, EXOSC4, SLC25A18, PNPLA6, SSR4, CPSF7, MRPS5, TRMT6, ATAD3B, FIP1L1, VDAC3, SEPTIN9, H1-4, AHNAK, MRPS2,
TRMT112, MRPL39, GTF3C2, MRM3, TUBA4A, FBL, RPS19BP1, AFG3L2, MRPL50, MMUT, TECR, LRPPRC, NDUFV1, ZC3H14, PRKDC, HNRNPF, RBMX, SERBP1, CCDC86, RECQL, PEG3, TWNK, RPL36A, RPS2, LAMA5,
HSD17B4, ESYT1, RFC1, U2AF1, MMAB, RPS3A, MRPL18, ALYREF, BUD31, NOLC1, SLIRP, SRSF9, EIF2AK2, LAD1, RPS9, RUVBL1, EIF3M, DDX17, RPS17, AKAP1, NOM1, NUCLEOLIN, HADHA, TRIM29, HNRNPC,
PTRH2, NELFB, MRPS24, FAR1, POLDIP2, NPM1, DDX18, TSLIG3C, RBM14, LRRC59, PHB1, TJP1, MRPS35, EIF4H, MRPL20, ESRP2, RPS11, HPSE, MRPL58, POLR2H, RPUSD3, PES1, CAVIN3, RPL7A, PLCD3,
NDUFS2, UBA52, MTIF2, LIN28B, RPS15, HNRNPK, SMU1, FUBP3, MRPL16, NMT1, SNRNP200, SRSF7, ALDH2, MRPS25, MRPL4, SLTM, LSM3, RPL23A, PATL1, NOP14, RPL3, SEPTIN2, PRPF6, MTFMT, PABPC1,
CHCHD1, MTDH, THUMPD1, SLC27A2, MATR3, HSD17B10, MRPL1, ZCCHC3, SRSF11, ACLY, NAA38, THRAP3, DKC1, ECI1, UHRF1, RBM42, DDX47, TIA1, FHOD1, RPN1, TFPI, SLC1A3, GTPBP1, RANBP2, PMPCA,
TIMM21, ALDH18A1, AARS2, GPATCH4, IGF2BP1, HNRNPUL2, PIP4K2A, DDX56, THNSL1, PRKCI, ELAVL1, TRIM56, SF3B1, SF3B2, EML4, CMAS, HSPA1B, CCDC88C, DDX54, MAGT1, MAP4K4, NAT10, RPL27A, PYCR2, HNF4A,
MRPL41, ZNF787, DHX38, MCM3, PEG10, MRPL14, MRPS7, RPL10, MRPS17, RPL26, RAMAC, MRPS22, MRPL55, SSBP1, BCLAF1, MCM5, PPIL4, NSUN2, DARS2, MRPL40, RNMT, CCAR1, HNRNPA0, LUC7L2, NDUFAF3,
NOP16, PRRC2C, RRP12, RBM27, NOC3L, EIF2S2, PRPF3, MARK2, CSDE1, RPL15, RTCA, TRUB2, S100A10, ATAD3A, ANXA2, TSN, NUDT21, HSPA8, SF3B5, YME1L1, GTPBP10, RPS7, SUCLA2, DECR1, MRPL3,
AIFM1, ACAD9, MICU2, SLX9, UTP23, API5, ZFP91, HNRNPLL, RPL6, DDX5, RBM15, EIF4B, DAP3, MCAT, CAVIN1, TRIM25, RPS4Y1, RPS24, DHX15, ZC3H11A, MRPL51, LARP4, MRPS30, ERAL1, RRS1,
NDUFS1, MTPAP, SRSF4, RPS4X, SF3A2, MRPL27, DHX9, ATP5PB, EIF3F, H1-10, TRMT2A, AP2M1, POP4, PUS7, RPS14, MRPL54, CAPRIN1, PRPF8, POLR2B, LRRC47, TMLHE, EFTUD2, KHDRBS1, DDOST, SLC3A2,
GPKOW, PBXIP1, TRIM28, PSPC1, MPHOSPH10, RPS26, CCT6A, ALDH1L2, RPUSD2, MCU, TOX4, CPSF1, LETM1, MYBBP1A, ZC3H15, ZFR, MRPS28, EIF2S3, EIF3I, RPLP2, SFXN1, SPATS2L, YBX1, HMGB2, ABCF1,
RPS6, COL17A1, POLR1A, TSLIG3A, MTHFD1, FASTKD1, PUS1, NARS2, HADHB, PHF5A, NCAPD3, MTRES1, PLEC, SNRPD3, FGFBP1, ESYT2, MARS1, MRPL22, STOML2, MRPL19, CHLSN, EXOSC5, DNAJC13, SND1, DDX28,
EEF1E1, METTL16, RPL32, SLC25A4, MRPS6, XRN2, TSLIG2, COQ8A, CPT2, PTCD1, RPS27, NOP53, ERI1, DDX1, PRP4K, LUC7L, RPL18, SNRPC, SRSF5, LUC7L3, TFB2M, FUBP1, U2SURP, SF3A3
